Organism: Homo sapiens
Source: Rat Genome Database disease ontology annotations
Evidence codes: EXP inferred from experiment; IAGP association of genotype and phenotype; IEP expression pattern

Genes annotated directly (4):
- BMP4 (bone morphogenetic protein 4): IAGP PMID:21927809
- MMP9 (matrix metallopeptidase 9): treatment, IEP PMID:27448803
- TBX18 (T-box transcription factor 18): EXP from CTD; IAGP from ClinVar; IAGP from OMIM; 4 more
- TIMP1 (TIMP metallopeptidase inhibitor 1): treatment, IEP PMID:27448803

Disease: congenital anomalies of the kidney and urinary tract 2
A congenital anomalies of the kidney and urinary tract that has material basis in heterozygous mutation in the TBX18 gene on chromosome 6q14.
Identifier: DOID:0080207
Synonyms: CAKUT2; congenital anomalies of kidney and urinary tract 2; Hydronephrosis Due To Pujo; MCRD; Multicystic Renal Dysplasia, Bilateral; pelvi-ureteric junction obstruction
Parent terms: is a congenital anomalies of the kidney and urinary tract; is a ureteropelvic junction obstruction; is a hydronephrosis; is a ureteral obstruction; is a Multicystic Dysplastic Kidney
